BL667 (BIRC6)
Homo sapiens, Harmonizome dataset NURSA Protein Complexes

Set type: protein complex
Association: protein-protein complex associations by identification of protein in complex recovered using IP-MS
Measurement: protein complex by immuno-precipitation followed by mass spectrometry

Genes (67):
ACTG1, AHNAK, CAD, CCDC88A, CCP110, CEP97, CLTC, CLTCL1, DCD, DNAH7, DYNC1H1, EEF1A1, EEF1A2, EEF1G, EPRS1, FERMT3, FHL3, GEMIN5, H4C1, HDAC2, HNRNPU, HSP90AB1, HSPA1B, HSPA1L, HSPA2,
HSPA4, HSPA5, HSPA6, HSPA8, HSPB1, IARS1, IPO7, KARS1, KCNK17, KIDINS220, KIF21A, KIF21B, LARS1, LMNA, LRRC63, MAP1A, MECR, MKRN1, NASP, NUCLEOLIN, PCMT1, PRDX1, PRPH, RLF, RPL10A,
RPL11, RUVBL2, SH3RF2, SRP14, ST18, STK31, TARS2, TPD52L2, TUBA1C, TUBA3E, TUBB, TUBB2A, TUBB4B, TUBB6, VASP, VIM, WDR91
